TG(22:5(4Z,7Z,10Z,13Z,16Z)/24:1(15Z)/20:5(5Z,8Z,11Z,14Z,17Z))
Homo sapiens, Harmonizome dataset HMDB Metabolites of Enzymes

Link: http://www.hmdb.ca/metabolites/HMDB55025
Set type: metabolite
Association: protein-metabolite associations by manual literature curation
Measurement: association by literature curation

Genes (34):
APOA1, APOA4, APOA5, APOB, APOC3, APOE, CD36, CEL, CES1, CETP, CPT1A, CPT1B, CPT2, DGAT1, DGAT2, LIPA, LIPC, LIPE, LIPF, LIPG, LPL, MGLL, MOGAT1, MOGAT2, MOGAT3,
MTTP, P4HB, PLB1, PNLIP, PNLIPRP1, PNLIPRP2, PNPLA3, PNPLA4, SLC27A1
